GO term: psychomotor behavior
Species: Danio rerio
Database: Gene Ontology annotations
Description: The specific behavior of an organism that combines cognitive functions and physical movement. For example, driving a car, throwing a ball, or playing a musical instrument.
Identifier: GO:0036343
Parent terms: is a motor behavior
Aspect: biological process
Evidence codes: IMP mutant phenotype

Genes annotated directly (1):
- necab2 (N-terminal EF-hand calcium binding protein 2): acts upstream of or within, IMP PMID:35909444
